Gene list: GTP metabolic process
Species: Homo sapiens
Database: Harmonizome dataset GO Biological Process Annotations 2023
Description: The chemical reactions and pathways involving GTP, guanosine triphosphate. (Gene Ontology, GO_0046039)
Link: http://amigo.geneontology.org/amigo/term/GO_0046039
Set type: biological process
Association: gene-biological process associations from curated gene annotations
Measurement: association by literature curation

Genes (14):
- AK4 (adenylate kinase 4)
- EFNA1 (ephrin A1)
- ENTPD7 (ectonucleoside triphosphate diphosphohydrolase 7)
- GIMAP7 (GTPase, IMAP family member 7)
- GNAI3 (G protein subunit alpha i3)
- GTPBP1 (GTP binding protein 1)
- IMPDH1 (inosine monophosphate dehydrogenase 1)
- IMPDH2 (inosine monophosphate dehydrogenase 2)
- LRRK2 (leucine rich repeat kinase 2)
- MFN1 (mitofusin 1)
- OPA1 (OPA1 mitochondrial dynamin like GTPase)
- RAB23 (RAB23, member RAS oncogene family)
- RAN (RAN, member RAS oncogene family)
- RHOQ (ras homolog family member Q)
